Organism: Mus musculus
Source: Mouse Genome Informatics, Mammalian Phenotype annotations of single-gene genotypes

Genes whose perturbation gives this phenotype (1):
- Fgfr1 (fibroblast growth factor receptor 1): Fgfr1<tm2.1Cxd>/Fgfr1<+> PMID:21538817

Phenotype: premature maxillary-premaxillary suture closure
early closure of the maxillary-premaxillary suture, the line of union of the two portions of the maxilla (pre- and postmaxilla)
Identifier: MP:0030434
Synonyms: premature incisive suture closure; premature premaxillary suture closure; premature premaxillary-maxillary suture closure; premature premaxillomaxillary suture closure
Parent terms: is a premature facial suture closure
